crevicular
Homo sapiens, Harmonizome dataset GeneRIF Biological Term Annotations

Set type: biological term
Association: gene-biological term associations from literature-supported statements describing functions of genes
Measurement: association by literature curation

Genes (31):
- TNF (tumor necrosis factor)
- ADM (adrenomedullin)
- IL6 (interleukin 6)
- TNFRSF11B (TNF receptor superfamily member 11b)
- SERPINB2 (serpin family B member 2)
- TIMP1 (TIMP metallopeptidase inhibitor 1)
- MPO (myeloperoxidase)
- OSM (oncostatin M)
- IL1B (interleukin 1 beta)
- LYZ (lysozyme)
- MMP2 (matrix metallopeptidase 2)
- BSG (basigin (Ok blood group))
- CST3 (cystatin C)
- PDGFB (platelet derived growth factor subunit B)
- SMC3 (structural maintenance of chromosomes 3)
- CRP (C-reactive protein)
- MMP13 (matrix metallopeptidase 13)
- MMP9 (matrix metallopeptidase 9)
- PLAT (plasminogen activator, tissue type)
- IL4 (interleukin 4)
- MMP8 (matrix metallopeptidase 8)
- S100A12 (S100 calcium binding protein A12)
- DEFA3 (defensin alpha 3)
- IL17A (interleukin 17A)
- ELANE (elastase, neutrophil expressed)
- IL11 (interleukin 11)
- IL1R2 (interleukin 1 receptor type 2)
- TGFB2 (transforming growth factor beta 2)
- TGFB1 (transforming growth factor beta 1)
- IL18 (interleukin 18)
- DEFA1 (defensin alpha 1)
